positive regulation of SMAD protein signal transduction
Drosophila melanogaster, Gene Ontology annotations

Any process that increases the rate, frequency or extent of SMAD protein signal transduction.

Identifier: GO:0060391
Parent terms: is a regulation of SMAD protein signal transduction; is a positive regulation of transmembrane receptor protein serine/threonine kinase signaling pathway; is a positive regulation of intracellular signal transduction
Regulates: positively regulates SMAD protein signal transduction
Aspect: biological process
Evidence codes: IDA direct assay

Genes annotated directly (6):
- babo (baboon): involved in, IDA PMID:16098524
- dpp (decapentaplegic): involved in, IDA PMID:9502733
- myo (myoglianin): involved in, IDA PMID:16098524
- put (punt): involved in, IDA PMID:9502733
- tkv (thickveins): involved in, IDA PMID:16098524; IDA PMID:9502733
- wit (wishful thinking): involved in, IDA PMID:16098524
